Brain_Wong05_89genes
Homo sapiens, GeneSigDB

Table S1 - Genes differentiate two groups of JPA TCH data

Tissue: Brain
Study organism: Human
Platform: affy_U133A
Source paper: PMID 15665281, TableS11

Genes (70):
- NPTX2 (neuronal pentraxin 2)
- S100A8 (S100 calcium binding protein A8)
- FN1 (fibronectin 1)
- CALB1 (calbindin 1)
- TUBB4A (tubulin beta 4A class IVa)
- LHX2 (LIM homeobox 2)
- LOXL2 (lysyl oxidase like 2)
- RND3 (Rho family GTPase 3)
- SPAG6 (sperm associated antigen 6)
- COL4A1 (collagen type IV alpha 1 chain)
- SOCS3 (suppressor of cytokine signaling 3)
- VEGFA (vascular endothelial growth factor A)
- CCN2 (cellular communication network factor 2)
- POSTN (periostin)
- PLP1 (proteolipid protein 1)
- NAALAD2 (N-acetylated alpha-linked acidic dipeptidase 2)
- HLA-DRB3 (major histocompatibility complex, class II, DR beta 3)
- SRGN (serglycin)
- LAMB1 (laminin subunit beta 1)
- FA2H (fatty acid 2-hydroxylase)
- HLA-DQB1 (major histocompatibility complex, class II, DQ beta 1)
- RP11-35N6.1
- MYRF (myelin regulatory factor)
- CDK18 (cyclin dependent kinase 18)
- ARL4C (ARF like GTPase 4C)
- LRRC2 (leucine rich repeat containing 2)
- SLC39A14 (solute carrier family 39 member 14)
- TRH (thyrotropin releasing hormone)
- NCALD (neurocalcin delta)
- ESM1 (endothelial cell specific molecule 1)
- SEMA3C (semaphorin 3C)
- PHLDA2 (pleckstrin homology like domain family A member 2)
- PLAU (plasminogen activator, urokinase)
- KLRC1 (killer cell lectin like receptor C1)
- NR4A2 (nuclear receptor subfamily 4 group A member 2)
- FERMT1 (FERM domain containing kindlin 1)
- COL1A1 (collagen type I alpha 1 chain)
- MYT1L (myelin transcription factor 1 like)
- BCAS1 (brain enriched myelin associated protein 1)
- CDH5 (cadherin 5)
- PPP1R16B (protein phosphatase 1 regulatory subunit 16B)
- COL9A1 (collagen type IX alpha 1 chain)
- CXCL8 (C-X-C motif chemokine ligand 8)
- PTGS2 (prostaglandin-endoperoxide synthase 2)
- MBP (myelin basic protein)
- COL1A2 (collagen type I alpha 2 chain)
- DEPP1 (DEPP autophagy regulator 1)
- CD14 (CD14 molecule)
- SPP1 (secreted phosphoprotein 1)
- AC011333.1
- ADM (adrenomedullin)
- IGFBP3 (insulin like growth factor binding protein 3)
- FRZB (frizzled related protein)
- GADD45B (growth arrest and DNA damage inducible beta)
- ZNF254 (zinc finger protein 254)
- COL4A2 (collagen type IV alpha 2 chain)
- COL3A1 (collagen type III alpha 1 chain)
- GPR17 (G protein-coupled receptor 17)
- ZBBX (zinc finger B-box domain containing)
- BHLHE40 (basic helix-loop-helix family member e40)
- CEP55 (centrosomal protein 55)
- CHGB (chromogranin B)
- CD44 (CD44 molecule (IN blood group))
- SLC16A3 (solute carrier family 16 member 3)
- BUB1 (BUB1 mitotic checkpoint serine/threonine kinase)
- DCX (doublecortin)
- EGR3 (early growth response 3)
- HAMP (hepcidin antimicrobial peptide)
- CITED1 (Cbp/p300 interacting transactivator with ED-rich tail 1)
- C5AR1 (complement C5a receptor 1)
